dyclonine
Homo sapiens, DSigDB

Evidence: ChEMBL activity

Targets (5):
- EHMT2 (euchromatic histone lysine methyltransferase 2): Potency 3162.3 nM
- ALDH1A1 (aldehyde dehydrogenase 1 family member A1): Potency 223.9 nM; Potency 794.2 nM
- CYP2C9 (cytochrome P450 family 2 subfamily C member 9): AC50 2511.89 nM; Potency 2511.9 nM
- CYP1A2 (cytochrome P450 family 1 subfamily A member 2): AC50 3162.28 nM
- CYP2D6 (cytochrome P450 family 2 subfamily D member 6 (gene/pseudogene)): AC50 5011.87 nM; Potency 5011.9 nM
